Dyskinetic Syndrome
Homo sapiens, Harmonizome dataset DisGeNET Gene-Disease Associations

Link: https://www.disgenet.org/browser/0/1/0/C0013384
Set type: disease
Association: gene-disease associations curated from genetic association studies
Measurement: genetic association by data aggregation from genome-wide association and other genetic association studies

Genes (307):
DNAJC19, DHDDS, MCF2L, SEMA4A, ADORA2A, TGFBR2, ADCY5, SYNJ1, AOC1, PIGQ, SIK1, ARV1, ZC3H14, LRRK2, EZR, SBNO2, TNIK, CP, MED23, SYT1, PRKRA, RASD2, OPRM1, CRBN, OGA,
NDUFS4, DNM1, SCN8A, GNAS, MAOA, RPH3A, THAP1, FOSL2, ASXL1, KCNB1, CD69, SCO2, HNMT, EPCAM, PENK, FAN1, CRADD, GRIN2B, RGS9, MECR, DRD2, LGI1, LY6E, INPP5K, VPS13C,
TAAR5, NDUFS8, HTR2C, PPP4C, CACNA1B, NQO1, CD5L, RAB39B, PPP1R1B, EEF1A2, NEUROD2, AGA, GIGYF2, CST3, GRK3, SLC39A14, GDNF, STX1B, METTL23, ST3GAL3, CASK, ACTL6B, DRD4, PRSS2, KCNMA1,
HOMER1, TSEN54, DEAF1, KCNQ2, CHRNA4, KRAS, WWOX, FGF14, ATP8A2, PITX2, FBXO31, TECR, PINK1, C9orf72, PIGC, BMPR1A, PRKCA, CNKSR2, GNAO1, PDYN, GRIN2D, CACNA1E, NOL3, KDM5B, UCP2,
PNKP, POLG, DCPS, MYORG, WIPI2, MT-ND2, HEXD, CSTB, SF3B1, TRAK1, KMT2B, AIMP1, MLH3, CACNA1A, SEPSECS, TRAPPC9, YWHAG, GRIN2A, NR4A1, TSPEAR, GRIN1, HCN1, ATP1A3, LINS1, AP3B2,
PDIK1L, SKIL, SOD2, TNF, ATP13A2, CA8, CNR1, ATXN10, GABRB3, GCH1, CC2D1A, ARC, PNOC, UBA5, PTPN11, NDUFB8, PRKD1, CAMK2B, SLC1A2, FOSB, MSH6, DNMT1, GRM5, NDUFAF3, ATXN2,
GPX1, HTRA2, LAMC2, RENBP, PAFAH1B1, SGCA, TRIM8, TWNK, CIT, ECHS1, EPHB2, WARS2, RSRC1, HTR2A, SCN3A, APTX, CSF2, CASP1, CYP2D6, MAN1B1, OPRL1, PGAP1, ACHE, XK, SLC45A1,
SLC13A5, B3GALNT2, STXBP1, GABRG2, PTN, PRRT2, ANKK1, FOXG1, DRD1, TPI1, KCNA1, SIGMAR1, REM1, WASHC4, MED25, FGF12, FRRS1L, GSTP1, GRK6, MT-ND1, MLH1, PDGFB, DNAJC13, PNPT1, MT-ND5,
SLC30A9, CYFIP2, FMN2, RPS20, HLA-A, EDC3, ARX, SARS1, DRD3, NUS1, MBOAT7, CDKL5, DNER, SCN2A, COMT, MT-ND4, SRC, NECAP1, CLIP1, SLC6A3, BDNF, GABRB2, NSUN2, GCDH, VEGFA,
ST3GAL5, DNAJC6, SBNO1, FERRY3, HTR1B, MT-ND6, DDX3X, TUSC3, EIF4G1, PRSS12, MTOR, CUX2, PIK3CA, MAPK3, TRH, LMAN2L, GRIK2, STX16, NTRK2, DPP6, GFAP, TH, AARS1, GPR88, SLC46A1,
PODXL, PNKD, ATP6V1A, SLC2A1, SPN, PMS2, MT-ATP6, MAOB, PDE10A, NDUFS2, TOR1A, PARK7, PARS2, SURF1, PMS1, SLC25A22, DLG4, B4GALNT1, MSH2, ALDH1A1, GRM4, APOE, SERPINA5, SZT2, TET2,
MT-ND3, LRP2, AFG2A, KCNQ3, PRKN, EMD, SIL1, VPS35, TMEM43, YWHAE, GAD1, CLTC, PPP3CA, PMCH, GBA1, KCNA2, POMC, MAPK1, UCHL1, NDST1, NOS3, MEF2C, NDUFA13, LMNA, PRKCB,
SYNGAP1, SHBG, ARRB2, PIGP, FTL, SNCA, PDC
